Gene list: mica
Organism: Homo sapiens
Source: Harmonizome dataset GeneRIF Biological Term Annotations
Set type: biological term
Association: gene-biological term associations from literature-supported statements describing functions of genes
Measurement: association by literature curation
MHC class I polypeptide-related sequence A. This gene encodes the highly polymorphic major histocompatability complex class I chain-related protein A. The protein product is expressed on the cell surface, although unlike canonical class I molecules it does not seem to associate with beta-2-microglobulin. It is a ligand for the NKG2-D type II integral membrane protein receptor. The protein functions as a stress-induced antigen that is broadly recognized by intestinal epithelial gamma delta T cells. Variations in this gene have been associated with susceptibility to psoriasis 1 and psoriatic arthritis, and the shedding of MICA-related antibodies and ligands is involved in the progression from monoclonal gammopathy of undetermined significance to multiple myeloma. Alternative splicing of this gene results in multiple transcript variants. [provided by RefSeq, Jan 2014] (NCBI Entrez Gene Database, 100507436)

Genes (28):
- HSPA5 (heat shock protein family A (Hsp70) member 5)
- ADAM10 (ADAM metallopeptidase domain 10)
- ASIC1 (acid sensing ion channel subunit 1)
- HLA-A (major histocompatibility complex, class I, A)
- ULBP3 (UL16 binding protein 3)
- HLA-B (major histocompatibility complex, class I, B)
- DICER1 (dicer 1, ribonuclease III)
- TNFRSF8 (TNF receptor superfamily member 8)
- HIF1A (hypoxia inducible factor 1 subunit alpha)
- IFNA1 (interferon alpha 1)
- RAET1G (retinoic acid early transcript 1G)
- SP1 (Sp1 transcription factor)
- STAT3 (signal transducer and activator of transcription 3)
- TLR4 (toll like receptor 4)
- HSF1 (heat shock transcription factor 1)
- DEPDC5 (DEP domain containing 5, GATOR1 subcomplex subunit)
- MICA (MHC class I polypeptide-related sequence A)
- MEFV (MEFV innate immunity regulator, pyrin)
- ULBP2 (UL16 binding protein 2)
- ULBP1 (UL16 binding protein 1)
- HLA-DRB1 (major histocompatibility complex, class II, DR beta 1)
- PDIA6 (protein disulfide isomerase family A member 6)
- GCNT1 (glucosaminyl (N-acetyl) transferase 1)
- CBL (Cbl proto-oncogene)
- KLRK1 (killer cell lectin like receptor K1)
- HLA-G (major histocompatibility complex, class I, G)
- ADAM17 (ADAM metallopeptidase domain 17)
- MICB (MHC class I polypeptide-related sequence B)
